Organism: Homo sapiens
Source: Harmonizome dataset GO Biological Process Annotations 2015
Set type: biological process

Genes (13):
- TKT (transketolase)
- SHPK (sedoheptulokinase)
- GLYR1 (glyoxylate reductase 1 homolog)
- HIBADH (3-hydroxyisobutyrate dehydrogenase)
- TPI1 (triosephosphate isomerase 1)
- PGD (phosphogluconate dehydrogenase)
- RPE (ribulose-5-phosphate-3-epimerase)
- RPEL1 (ribulose-5-phosphate-3-epimerase like 1)
- G6PD (glucose-6-phosphate dehydrogenase)
- TALDO1 (transaldolase 1)
- H6PD (hexose-6-phosphate dehydrogenase/glucose 1-dehydrogenase)
- RPIA (ribose 5-phosphate isomerase A)
- PGLS (6-phosphogluconolactonase)

Gene set: glyceraldehyde-3-phosphate metabolic process
The chemical reactions and pathways involving glyceraldehyde-3-phosphate, an important intermediate in glycolysis. (Gene Ontology, GO_0019682)
Link: http://amigo.geneontology.org/amigo/term/GO:0019682
